congenital stationary night blindness autosomal dominant 3
Rattus norvegicus, Alliance of Genome Resources disease annotations

A congenital stationary night blindness characterized by autosomal dominant inheritance that has material basis in heterozygous mutation in the GNAT1 gene on chromosome 3p21.

Identifier: DOID:0110715
Synonyms: CSNBAD3; Nougaret type congenital stationary night blindness
Parent terms: is a congenital stationary night blindness; is a autosomal dominant disease
Evidence codes: IEA electronic annotation

Associated genes (1):
- Gnat1 (G protein subunit alpha transducin 1): implicated via orthology, IEA based on GNAT1 (Hsa)
